GO term: regulation of cardiac muscle cell membrane potential
Species: Xenopus tropicalis
Database: Gene Ontology annotations
Description: Any process that modulates the establishment or extent of a membrane potential in a cardiac muscle cell (a cardiomyocyte). A membrane potential is the electric potential existing across any membrane arising from charges in the membrane itself and from the charges present in the media on either side of the membrane.
Identifier: GO:0086036
Parent terms: is a regulation of membrane potential
Aspect: biological process
Evidence codes: IBA biological aspect of ancestor

Genes annotated directly (1):
- trdn (triadin): involved in, IBA
